Organism: Homo sapiens
Source: miEAA, miRTarBase mature

microRNAs (9):
hsa-miR-124-3p, hsa-miR-1268a, hsa-miR-1268b, hsa-miR-151a-5p, hsa-miR-151b, hsa-miR-4781-5p, hsa-miR-6511b-5p, hsa-miR-6811-5p, hsa-miR-744-5p

microRNA set: BARX1
